Gene list: NAD metabolic process (GO:0019674)
Species: Caenorhabditis elegans
Database: WormEnrichr library GO Biological Process AutoRIF Predicted zscore
Set type: genes predicted for the term from their co-expression with genes already linked to it

Genes (200):
abhd-3.1, acer-1, acl-4, acl-7, acl-8, acly-1, aco-2, acs-11, acs-19, akap-1, alh-1, alh-11, alkb-8, app-1, arp-1, atln-1, atp-1, azin-1, B0546.3, bath-40, C01F1.6, C17H12.2, C32F10.8, C34B4.2, C44H9.5,
C50D2.7, cars-1, cct-6, cct-7, cept-2, chc-1, clh-6, clk-2, cnt-1, copg-1, coq-8, cox-15, cpt-2, cra-1, D2030.2, dab-1, dars-2, ddl-3, dlat-1, dlst-1, dnj-16, dpf-5, ears-1, eat-6, eelo-2,
efr-3, egl-4, emb-8, enol-1, erfa-3, F42G2.2, F44E7.4, F46B6.6, F54D5.7, F59E12.16, farl-11, fask-1, fat-4, fat-6, fbxl-3, fce-1, fkb-6, fln-1, frm-10, frm-4, gdh-1, gldi-2, gly-10, gmps-1, gpdh-2,
gpdh-3, gpi-1, gsy-1, hipr-1, hmgr-1, hpd-1, hpo-27, hsp-110, hsp-6, hsp-75, hsp-90, hum-1, iars-1, iars-2, ilcr-2, imph-1, ipgm-1, K02D10.1, K02F3.2, K07E3.4, kars-1, kdin-1, klf-1, lact-3, let-630,
letm-1, lin-41, lst-6, M01F1.4, mak-1, marc-6, mars-1, mboa-2, mccc-1, men-1, micu-3, mlst-8, mma-1, mrps-30, nhr-5, nmrk-1, npp-12, npp-9, nprt-1, nte-1, nuo-5, nxf-1, odr-8, ogdh-1, ola-1,
pck-2, pde-2, pgm-1, pgm-2, phka-1, pigk-1, pipp-4P, pitr-1, plc-4, pld-1, pod-2, pph-5, ppk-3, ppm-1.A, prk-1, ptpn-22, ptr-13, pyc-1, pygl-1, qns-1, R05D3.12, R08F11.1, R10H10.7, R31.2, rabx-5,
rde-1, rde-12, ret-1, rme-8, rml-1, rop-1, sart-3, scav-2, slfl-5, snx-3, spl-1, spl-3, sptl-1, T04A8.7, T09F3.2, T10C6.6, T12B3.3, tag-77, tars-1, tbc-14, tbc-9, tkt-1, tpi-1, tps-2, tre-2,
uba-1, unk-1, vacl-14, vars-1, vps-11, vps-16, vps-51, vps-54, vps-8, W09D10.4, wrn-1, xbp-1, xrep-4, Y37E3.17, Y39A1A.22, Y41D4A.4, Y53F4B.18, Y54E10A.11, Y54E2A.4, Y70G10A.3, Y71G10AR.4, ZK1236.1, ZK1320.9, ztf-17, ztf-7
